Organism: Homo sapiens
Source: Enrichr library GWAS Catalog 2025
Set type: genes mapped to variants associated with a trait
Resource: https://www.ebi.ac.uk/gwas

Genes (17):
- DDR1 (discoidin domain receptor tyrosine kinase 1)
- PSORS1C1 (psoriasis susceptibility 1 candidate 1)
- TLL1 (tolloid like 1)
- MICAL3 (microtubule associated monooxygenase, calponin and LIM domain containing 3)
- HLA-DQA2 (major histocompatibility complex, class II, DQ alpha 2)
- HLA-DPB1 (major histocompatibility complex, class II, DP beta 1)
- TAP2 (transporter 2, ATP binding cassette subfamily B member)
- TMEM14A (transmembrane protein 14A)
- HLA-DQA1 (major histocompatibility complex, class II, DQ alpha 1)
- HLA-DRA (major histocompatibility complex, class II, DR alpha)
- HLA-DQB1 (major histocompatibility complex, class II, DQ beta 1)
- OXA1L (OXA1L mitochondrial inner membrane insertase)
- TSBP1 (testis expressed basic protein 1)
- HLA-DPA1 (major histocompatibility complex, class II, DP alpha 1)
- HLA-C (major histocompatibility complex, class I, C)
- CDH2 (cadherin 2)
- BTNL2 (butyrophilin like 2)

Set: RESPONSE TO HEPATITIS B VACCINE
